TG(20:0/24:1(15Z)/20:4(8Z,11Z,14Z,17Z))
Homo sapiens, Harmonizome dataset HMDB Metabolites of Enzymes

Link: http://www.hmdb.ca/metabolites/HMDB45862
Set type: metabolite
Association: protein-metabolite associations by manual literature curation
Measurement: association by literature curation

Genes (34):
APOA1, APOA4, APOA5, APOB, APOC3, APOE, CD36, CEL, CES1, CETP, CPT1A, CPT1B, CPT2, DGAT1, DGAT2, LIPA, LIPC, LIPE, LIPF, LIPG, LPL, MGLL, MOGAT1, MOGAT2, MOGAT3,
MTTP, P4HB, PLB1, PNLIP, PNLIPRP1, PNLIPRP2, PNPLA3, PNPLA4, SLC27A1
